# Lewy body

Organism: Canis lupus familiaris
Source: Gene Ontology annotations
Aspect: cellular component
Evidence codes: IEA electronic annotation

Cytoplasmic, spherical inclusion commonly found in damaged neurons, and composed of abnormally phosphorylated, neurofilament proteins aggregated with ubiquitin and alpha-synuclein.

Genes annotated directly (4):
- SNCA (synuclein alpha): located in, IEA
- GPX1 (glutathione peroxidase 1): colocalizes with, IEA
- NUB1 (negative regulator of ubiquitin like proteins 1): located in, IEA
- LRRK2 (leucine rich repeat kinase 2): located in, IEA

Further genes annotated to more specific terms (3):
- ATF4 (activating transcription factor 4)
- FBXO7 (F-box protein 7)
- HERPUD1 (homocysteine inducible ER protein with ubiquitin like domain 1)

Identifier: GO:0097413
Parent terms: is a inclusion body
Child terms with annotated genes: classical Lewy body (1); Lewy body core (3); Lewy body corona (1)
